Organism: Mus musculus
Source: PTMsigDB
Category: kinase substrate sites curated by PhosphoSitePlus

Substrates and sites (2):
- Prm1 (protamine 1): S9; S43
- Prm2 (protamine 2): S69; S8; S10; S56

Kinase: SRPK1/Srpk1
